microRNA set: positive regulation of protein lipidation (GO:1903061)
Species: Homo sapiens
Database: miEAA, GO Annotations indirect mature

microRNAs (60):
- hsa-let-7b-5p
- hsa-miR-103a-3p
- hsa-miR-1236-3p
- hsa-miR-124-3p
- hsa-miR-1277-5p
- hsa-miR-128-3p
- hsa-miR-1302
- hsa-miR-135a-5p
- hsa-miR-135b-5p
- hsa-miR-136-3p
- hsa-miR-186-5p
- hsa-miR-190a-3p
- hsa-miR-191-5p
- hsa-miR-2116-5p
- hsa-miR-214-5p
- hsa-miR-216a-3p
- hsa-miR-22-5p
- hsa-miR-24-3p
- hsa-miR-26b-5p
- hsa-miR-3178
- hsa-miR-323a-3p
- hsa-miR-34a-5p
- hsa-miR-3672
- hsa-miR-3681-3p
- hsa-miR-369-3p
- hsa-miR-374a-3p
- hsa-miR-374a-5p
- hsa-miR-374b-5p
- hsa-miR-377-3p
- hsa-miR-410-3p
- hsa-miR-4284
- hsa-miR-4298
- hsa-miR-4648
- hsa-miR-4668-3p
- hsa-miR-4677-5p
- hsa-miR-4735-5p
- hsa-miR-4775
- hsa-miR-4786-5p
- hsa-miR-4789-3p
- hsa-miR-4795-5p
- hsa-miR-5011-5p
- hsa-miR-511-3p
- hsa-miR-526b-5p
- hsa-miR-5582-5p
- hsa-miR-5692b
- hsa-miR-5692c
- hsa-miR-590-3p
- hsa-miR-6499-5p
- hsa-miR-6511b-5p
- hsa-miR-6514-3p
- hsa-miR-656-3p
- hsa-miR-6733-3p
- hsa-miR-6811-3p
- hsa-miR-6811-5p
- hsa-miR-6847-3p
- hsa-miR-6864-3p
- hsa-miR-769-5p
- hsa-miR-7977
- hsa-miR-8485
- hsa-miR-889-5p
